GO term: chromosome organization
Species: Drosophila melanogaster
Database: Gene Ontology annotations
Description: A process that is carried out at the cellular level that results in the assembly, arrangement of constituent parts, or disassembly of chromosomes, structures composed of a very long molecule of DNA and associated proteins that carries hereditary information. This term covers covalent modifications at the molecular level as well as spatial relationships among the major components of a chromosome.
Identifier: GO:0051276
Synonyms: chromosome organisation; DNA condensation
Parent terms: is a organelle organization
Child terms with annotated genes: nucleotide-excision repair, DNA damage recognition (1); sister chromatid segregation (99); transcription-dependent tethering of RNA polymerase II gene DNA at nuclear periphery (9); sister chromatid cohesion (36); chromosome condensation (71); telomere organization (31); polytene chromosome puffing (10); maintenance of DNA repeat elements (3); kinetochore organization (17); chromosome organization involved in meiotic cell cycle (54); synaptonemal complex organization (13); DNA conformation change (8)
Aspect: biological process
Evidence codes: IBA biological aspect of ancestor; IEA electronic annotation; IGI genetic interaction; IMP mutant phenotype; ISS sequence or structural similarity; TAS traceable author statement

Genes annotated directly (48):
- baf (barrier to autointegration factor): involved in, IBA
- Cap-D3 (Chromosome associated protein D3): involved in, IMP PMID:19039137
- Cap-H2 (Chromosome associated protein H2): involved in, IMP PMID:19039137
- Chro (Chromator): involved in, IMP PMID:16723739; IMP PMID:19632217
- dind (diamond): involved in, IMP PMID:30120539
- eff (effete): involved in, IMP PMID:9106658
- glo (glorund): involved in, IMP PMID:19013444
- His1:CG31617 (histone H1): involved in, IMP PMID:22406835
- His1:CG33804 (histone H1): involved in, IMP PMID:22406835
- His1:CG33810 (histone H1): involved in, IMP PMID:22406835
- His1:CG33813 (histone H1): involved in, IMP PMID:22406835
- His1:CG33816 (histone H1): involved in, IMP PMID:22406835
- His1:CG33819 (histone H1): involved in, IMP PMID:22406835
- His1:CG33822 (histone H1): involved in, IMP PMID:22406835
- His1:CG33825 (histone H1): involved in, IMP PMID:22406835
- His1:CG33828 (histone H1): involved in, IMP PMID:22406835
- His1:CG33831 (histone H1): involved in, IMP PMID:22406835
- His1:CG33837 (histone H1): involved in, IMP PMID:22406835
- His1:CG33840 (histone H1): involved in, IMP PMID:22406835
- His1:CG33843 (histone H1): involved in, IMP PMID:22406835
- His1:CG33846 (histone H1): involved in, IMP PMID:22406835
- His1:CG33849 (histone H1): involved in, IMP PMID:22406835
- His1:CG33852 (histone H1): involved in, IMP PMID:22406835
- His1:CG33864 (histone H1): involved in, IMP PMID:22406835
- HP1D3csd (Heterochromatin Protein 1D3 chromoshadow domain): involved in, ISS PMID:22737079
- HP1e (Heterochromatin Protein 1e): involved in, ISS PMID:22737079
- HP1Lcsd (Heterochromatin Protein 1L chromoshadow domain): involved in, ISS PMID:22737079
- HP6 (Heterochromatin protein 6): involved in, ISS PMID:22737079
- JIL-1 (JIL-1 kinase): involved in, IMP PMID:14668387
- mad2 (mad2): involved in, IMP PMID:24335260
- Mi-2 (Mi-2): involved in, IMP PMID:22912596
- mre11 (meiotic recombination 11): involved in, IMP PMID:15296751; IMP PMID:15296753
- MRG15 (MORF-related gene 15): involved in, IGI with Cap-H2 PMID:23821596; IMP PMID:23821596
- Oxp (Oxpecker): involved in, ISS PMID:22737079
- pzg (putzig): involved in, IMP PMID:15292401
- rad50 (rad50): involved in, IMP PMID:15296753
- Rbf (Retinoblastoma-family protein): involved in, IMP PMID:20551165
- rhi (rhino): involved in, ISS PMID:22737079
- Skadu (skadu): involved in, ISS PMID:22737079
- Su(var)2-10 (Suppressor of variegation 2-10): involved in, IMP PMID:11390354; TAS PMID:11746233
- Su(var)2-HP2 (Su(var)2-HP2): involved in, IMP PMID:16980400
- Su(var)205 (Suppressor of variegation 205): involved in, IMP PMID:17151257
- Su(var)3-9 (Suppressor of variegation 3-9): involved in, IMP PMID:17151257
- SuUR (Suppressor of Under-Replication): involved in, IMP PMID:17151257
- tefu (telomere fusion): involved in, IMP PMID:15296750; IMP PMID:15296751; IMP PMID:15296752
- XNP (XNP): involved in, IMP PMID:18461125
- Xrp1 (Xrp1): involved in, IMP PMID:17310982
- Yeti (yeti): involved in, IMP PMID:24652835

Genes annotated directly: involved in, IEA (5):
- glu (gluon)
- pim (pimples)
- SMC1 (Structural maintenance of chromosomes 1)
- SMC2 (Structural maintenance of chromosomes 2)
- SMC3 (Structural maintenance of chromosomes 3)

Further genes annotated to more specific terms (231):
Aladin, Arl8, asp, aub, aurB, aust, ball, barr, bel, borr, Btk, btv, Bub1, BubR1, c(2)M, c(3)G, cal1, Cam, Cap-D2, Cap-G, cav, Cdc45, Cenp-C, CG11403, CG11788,
CG12782, CG13137, CG32568, CG34001, CG42399, CG43711, chb, chic, Chrac-14, cid, cmet, cona, corolla, corto, CTCF, cuff, CycA, CycB, DCTN1-p150, DCTN2-p50, ddbt, del, Det, dgt2, dgt3,
dgt4, dgt5, dgt6, Dhc98D, dmt, DNAlig4, Dp1, Eb1, eco, enc, Fancd2, feo, Fign, fs(1)Ya, gammaTub23C, gammaTub37C, Gar1, gwl, Hat1, HDAC1, HipHop, His1:CG33801, His1:CG33807, His1:CG33834, His1:CG33855,
His1:CG33858, His1:CG33861, His3.3A, His3.3B, Hmr, Hsp70Aa, Hsp70Ab, Hsp70Ba, Hsp70Bb, Hsp70Bbb, Hsp70Bc, Hus1-like, Incenp, indra, Invadolysin, Irbp, Kat60, Kdm5, kel, kl-2, Klp61F, Klp67A, Kmn1, Kmn2, krimp,
Ku80, Lhr, Lis-1, lok, luna, Mad1, mam, mars, Mau2, MBD-like, Mcm10, Mcm2, Mcm5, mei-41, mei-S332, mei-W68, mgr, Mgtor, Mink, Mis12, mod(mdg4), moi, ms(3)K81, msd1, msd5,
msps, mst, MTA1-like, mts, mus301, mus304, Myb, Mzt1, Nap1, narya, Nasp, nbs, ncd, Ndc80, neb, nenya, Nipped-B, Nnf1a, Nnf1b, nudE, Nuf2, Nup107, Nup133, Nup154, Nup160,
Nup50, Nup62, Nup93-1, Nup98-96, Orc2, Orc5, ord, Parp1, pav, PCID2, pds5, ph-p, pho, Pif1, polo, pont, Pp1-87B, Pp2A-29B, prod, Psf2, RacGAP84C, Rad51D, Rae1, RecQ5, RfC3,
RfC38, RfC4, Rif1, rod, Rok, RPA1, Rpn10, Rtel1, SA1, SA2, san, sau, scf, Sec13, Set8, SkpA, Slbp, sls, sofe, solo, spas, Spc105R, Spc25, spel1, spir,
spn-A, spn-B, spn-D, spn-E, Src64B, SRPK, Sse, ssep, sunn, Tdrd3, tea, thr, Top1, Top2, Top3alpha, Top3beta, Topors, tum, uno, vas, ver, Vhl, vilya, vtd, wac,
wapl, wdb, wrd, Xpac, zuc, Zw10
